microtubule severing ATPase activity
Danio rerio, Gene Ontology annotations

Catalysis of the reaction: ATP + H2O = ADP + phosphate. Catalysis of the severing of a microtubule at a specific spot along its length, coupled to the hydrolysis of ATP.

Identifier: GO:0008568
Synonyms: ATP phosphohydrolase (tubulin-dimerizing); microtubule-severing ATPase activity
Parent terms: is a polypeptide conformation or assembly isomerase activity; is a catalytic activity, acting on a protein; is a ATP-dependent activity; is a microtubule destabilizing activity
Aspect: molecular function
Evidence codes: IBA biological aspect of ancestor; IEA electronic annotation; ISS sequence or structural similarity

Genes annotated directly (6):
- fign (fidgetin): enables, IBA
- fignl2 (fidgetin like 2): enables, IBA
- katna1 (katanin catalytic subunit A1): enables, IEA; IBA
- katnal1 (katanin p60 subunit A like 1): enables, IEA; IBA
- katnal2 (katanin p60 subunit A like 2): enables, IEA
- spast (spastin): enables, IEA; ISS; IBA
